GO term: proline:sodium symporter activity
Species: Bos taurus
Database: Gene Ontology annotations
Description: Enables the transfer of a solute or solutes from one side of a membrane to the other according to the reaction: proline(out) + Na+(out) = proline(in) + Na+(in).
Identifier: GO:0005298
Synonyms: sodium/proline symporter activity
Parent terms: is a amino acid:sodium symporter activity; is a organic acid:sodium symporter activity; is a carboxylic acid transmembrane transporter activity
Aspect: molecular function
Evidence codes: IBA biological aspect of ancestor; IEA electronic annotation; ISS sequence or structural similarity

Genes annotated directly (4):
- SLC38A2 (solute carrier family 38 member 2): enables, ISS
- SLC6A15 (solute carrier family 6 member 15): enables, ISS; IBA; IEA
- SLC6A17 (solute carrier family 6 member 17): enables, ISS
- SLC6A20 (solute carrier family 6 member 20): enables, IEA
